# NAD+ Signalling Pathway (Cancer)

Organism: Homo sapiens
Source: PathWhiz, Enrichment Map gene sets

Genes (10):
- AIFM2 (AIF family member 2, ferroptosis suppressor)
- CD38 (CD38 molecule)
- NADK (NAD kinase)
- NAMPT (nicotinamide phosphoribosyltransferase)
- NMNAT1 (nicotinamide nucleotide adenylyltransferase 1)
- NMNAT2 (nicotinamide nucleotide adenylyltransferase 2)
- NMNAT3 (nicotinamide nucleotide adenylyltransferase 3)
- NQO1 (NAD(P)H quinone dehydrogenase 1)
- SIRT1 (sirtuin 1)
- TP53 (tumor protein p53)

Identifier: PW084315
